# increased mean systemic arterial blood pressure

Organism: Mus musculus (genes given as human orthologs)
Source: Harmonizome dataset MPO Gene-Phenotype Associations
Set type: phenotype
Association: gene-phenotype associations from phenotyping studies of knockout mice
Measurement: association by various assays depending on phenotype

increase in the average arterial pressure during a single cardiac cycle (Mammalian Phenotype Ontology, MP_0004875)

Genes (35):
ADORA2B, AGTR2, AGTRAP, APEX1, CALCB, CD44, CD47, CTSA, DDAH1, DLL1, DRD2, EDN1, EDNRB, ELN, GDNF, GPER1, KCNJ11, KCNK6, KCNN4, LEPR, NEDD4L, NOS2, NOS3, NPR1, NR3C1,
P2RX4, PRKG1, PTGER1, PTGS1, SLC4A7, SMTN, THBS1, VAV2, VAV3, WNK1

Link: http://www.informatics.jax.org/searches/Phat.cgi?id=MP:0004875
